Organism: Xenopus laevis
Source: Gene Ontology annotations
Aspect: molecular function
Evidence codes: IDA direct assay; IEA electronic annotation

Genes annotated directly (5):
- h1-0.S (H1.0 linker histone S homeolog): enables, IDA PMID:28475873; IEA
- h2axl.S (H2AX variant histone like S homeolog): enables, IDA PMID:28475873; IEA
- h2bc11.S (H2B clustered histone 11 S homeolog): enables, IDA PMID:28475873; IEA
- h3c14.L (H3 clustered histone 14 L homeolog): enables, IDA PMID:28475873; IEA
- h4c1.L (H4 clustered histone 1 L homeolog): enables, IDA PMID:28475873; IEA

Genes annotated directly: enables, IEA (25):
abtb3.L, cenpa.L, h1-0.L, h1-10.S, h1-6.L, h1-8.S, h2ac1.S, h2ac17.L, h2ac7.S, h2aj.S, h2ax.2.L, h2ax.2.S, h2ax.L, h2ax.S, h2az1.L, h3-3a.L, h3-5.L, h3-5.S, h3c8.S, macroh2a1.L, macroh2a2.L, macroh2a2.S, sos1.L, XB5731801.S, XB5900552.L

GO term: structural constituent of chromatin
The action of a molecule that contributes to the structural integrity of chromatin.
Identifier: GO:0030527
Parent terms: is a structural molecule activity
